diallyl trisulfide
Homo sapiens, Harmonizome dataset CTD Gene-Chemical Interactions

An organic trisulfide that is trisulfane in which both of the hydrogens are replaced by allyl groups. A component of the essential oil of garlic and a major component of the traditional Chinese medicine allitridium, it exhibits antifungal, antitumour and antioxidant activity (Chemical Entities of Biological Interest Ontology, CHEBI_78492)

Link: http://ctdbase.org/detail.go?type=chem&acc=C042577
Set type: chemical
Association: gene-chemical associations by manual literature curation
Measurement: association by literature curation

Genes (80):
AK2, AKT1, ANXA1, AR, ATP5PD, BAK1, BCL2, BCL2L1, BIRC2, BIRC5, BTF3, CAPZA1, CASP3, CAV1, CCNB1, CCND1, CDC25C, CDKN1A, CDKN1B, CEBPA, CEBPB, CFL1, CLDN1, CLDN2, CLDN3,
CLDN4, CLDN5, CSTB, CUL3, DDT, EIF4H, ENO1, FAS, FTH1, FTL, FUBP1, GAPDH, GSK3B, GSTP1, H2BC14, HMOX1, HNRNPA2B1, HNRNPDL, HNRNPH1, IL10, JUN, KEAP1, KRT8, MAP2K4, MAP2K7,
MAP3K3, MAPK1, MAPK3, MDM2, MMP2, MMP7, MMP9, NFE2L2, NOS2, NOS3, NOTCH1, PGK1, PLIN3, PPARG, PTGS2, S100A11, SOD1, SOD2, SRSF1, TAGLN2, TGFB1, TIMP1, TIMP2, TNF, TP53,
TPT1, VDAC1, VDAC2, VEGFA, XIAP
